# cytoplasmic part (part 1 of 3)

Organism: Homo sapiens
Source: Harmonizome dataset GO Cellular Component Annotations 2015
Set type: cellular component

Any constituent part of the cytoplasm, all of the contents of a cell excluding the plasma membrane and nucleus, but including other subcellular structures. (Gene Ontology, GO_0044444)

Genes (7312):
A1CF, A2M, A3GALT2, A4GALT, A4GNT, AACS, AADAC, AADAT, AAGAB, AAK1, AANAT, AARS1, AARS2, AASDHPPT, AASS, AATF, ABAT, ABCA1, ABCA12, ABCA2, ABCA3, ABCA5, ABCA7, ABCA8, ABCA9,
ABCB10, ABCB6, ABCB7, ABCB8, ABCB9, ABCC10, ABCC12, ABCC4, ABCC6, ABCC9, ABCD1, ABCD2, ABCD3, ABCD4, ABCE1, ABCF1, ABCF2, ABCG1, ABCG2, ABHD10, ABHD11, ABHD14B, ABHD5, ABHD6, ABI1,
ABI2, ABL1, ABL2, ABLIM2, ABO, ABR, ABRA, ACAA1, ACAA2, ACACA, ACACB, ACAD10, ACAD11, ACAD8, ACAD9, ACADL, ACADM, ACADS, ACADSB, ACADVL, ACAP1, ACAP2, ACAT1, ACBD3, ACBD5,
ACE, ACER1, ACER2, ACER3, ACHE, ACIN1, ACKR1, ACKR2, ACKR3, ACKR4, ACLY, ACMSD, ACO1, ACO2, ACOD1, ACOT1, ACOT12, ACOT13, ACOT2, ACOT4, ACOT6, ACOT7, ACOT8, ACOT9, ACOX1,
ACOX2, ACOX3, ACOXL, ACP2, ACP3, ACP5, ACP6, ACR, ACRBP, ACRV1, ACSBG1, ACSBG2, ACSF2, ACSF3, ACSL1, ACSL3, ACSL4, ACSL5, ACSL6, ACSM1, ACSM2A, ACSM2B, ACSM3, ACSM4, ACSM5,
ACSM6, ACSS1, ACSS2, ACSS3, ACTA1, ACTA2, ACTB, ACTC1, ACTG1, ACTG2, ACTL7A, ACTN1, ACTN2, ACTN3, ACTN4, ACTR1A, ACTR1B, ACTR2, ACTR3, ACY1, ACY3, ACYP2, ADA, ADA2, ADAM10,
ADAM12, ADAM15, ADAM8, ADAMTS1, ADAMTS13, ADAMTS5, ADAMTS7, ADAMTS9, ADAMTSL1, ADAMTSL4, ADAP2, ADCK1, ADCK2, ADCK5, ADCY10, ADCYAP1R1, ADD1, ADD2, ADD3, ADGRF5, ADGRV1, ADH1A, ADH1B, ADH1C, ADH4,
ADH5, ADH6, ADH7, ADHFE1, ADI1, ADIPOQ, ADK, ADO, ADORA1, ADORA3, ADPGK, ADPRS, ADRA1A, ADRA2C, ADRB1, ADRB2, ADSL, ADSS1, ADSS2, AFDN, AFF4, AFG1L, AFG2A, AFG3L2, AFMID,
AFTPH, AGA, AGAP2, AGBL1, AGBL2, AGBL3, AGBL4, AGBL5, AGFG1, AGGF1, AGK, AGL, AGMAT, AGMO, AGO1, AGO2, AGO3, AGO4, AGPAT1, AGPAT2, AGPAT3, AGPAT4, AGPAT5, AGPS, AGR2,
AGRN, AGRP, AGTPBP1, AGTR2, AGTRAP, AGXT, AGXT2, AHCTF1, AHCY, AHCYL1, AHCYL2, AHI1, AHNAK, AHNAK2, AHR, AHSA1, AHSP, AIF1, AIFM1, AIFM2, AIFM3, AIM2, AIMP1, AIMP2, AIP,
AJUBA, AK1, AK2, AK3, AK5, AK7, AK8, AKAP1, AKAP10, AKAP11, AKAP12, AKAP13, AKAP3, AKAP4, AKAP5, AKAP6, AKAP7, AKAP8, AKAP9, AKR1A1, AKR1B1, AKR1B10, AKR1C1, AKR1C3, AKR1C4,
AKR1D1, AKR7A2, AKR7A3, AKT1, AKT1S1, AKT2, AKT3, AKTIP, ALAD, ALAS1, ALAS2, ALB, ALDH18A1, ALDH1A1, ALDH1A2, ALDH1A3, ALDH1B1, ALDH1L1, ALDH1L2, ALDH2, ALDH3A1, ALDH3A2, ALDH3B1, ALDH4A1, ALDH5A1,
ALDH6A1, ALDH7A1, ALDH9A1, ALDOA, ALDOB, ALDOC, ALG1, ALG10, ALG11, ALG12, ALG13, ALG14, ALG1L1P, ALG2, ALG3, ALG5, ALG6, ALG8, ALG9, ALKBH1, ALKBH3, ALKBH7, ALKBH8, ALMS1, ALOX12,
ALOX12B, ALOX15, ALOX15B, ALOX5, ALOX5AP, ALS2, ALS2CL, ALX1, ALYREF, AMACR, AMBRA1, AMD1, AMDHD1, AMER1, AMFR, AMN, AMOT, AMOTL1, AMOTL2, AMPD1, AMPD2, AMPD3, AMPH, AMT, ANAPC1,
ANAPC10, ANAPC11, ANAPC2, ANAPC4, ANAPC5, ANAPC7, ANGPTL6, ANK1, ANK2, ANK3, ANKFY1, ANKLE2, ANKRA2, ANKRD1, ANKRD13A, ANKRD13B, ANKRD13C, ANKRD13D, ANKRD2, ANKRD23, ANKRD27, ANKRD33, ANKRD50, ANKS4B, ANLN,
ANO5, ANO7, ANP32A, ANP32E, ANPEP, ANTXR1, ANTXR2, ANXA1, ANXA10, ANXA11, ANXA2, ANXA3, ANXA4, ANXA6, ANXA7, ANXA9, AOC1, AOC3, AOX1, AP1AR, AP1B1, AP1G1, AP1G2, AP1M1, AP1M2,
AP1S1, AP1S2, AP1S3, AP2A1, AP2A2, AP2B1, AP2M1, AP2S1, AP3B1, AP3B2, AP3D1, AP3M1, AP3M2, AP3S1, AP3S2, AP4B1, AP4E1, AP4M1, AP4S1, AP5B1, AP5M1, AP5S1, AP5Z1, APAF1, APBA1,
APBA3, APBB1IP, APC, APC2, APEX1, APEX2, APH1A, APH1B, APLF, APLP1, APOA1, APOA2, APOB, APOBEC3F, APOBEC3G, APOBEC3H, APOC1, APOC2, APOC3, APOD, APOE, APOL2, APOO, APOOL, APP,
APPBP2, APPL1, APPL2, APRT, AQP11, AQP2, AQP5, AQP6, ARAP1, ARAP2, ARAP3, ARB2A, ARC, ARCN1, AREL1, ARF1, ARF3, ARF4, ARF5, ARF6, ARFGAP1, ARFGAP2, ARFGAP3, ARFGEF1, ARFGEF2,
ARFGEF3, ARFIP1, ARFIP2, ARFRP1, ARG1, ARG2, ARGLU1, ARHGAP1, ARHGAP10, ARHGAP11A, ARHGAP11B, ARHGAP12, ARHGAP15, ARHGAP17, ARHGAP18, ARHGAP19, ARHGAP20, ARHGAP21, ARHGAP22, ARHGAP23, ARHGAP24, ARHGAP25, ARHGAP26, ARHGAP29, ARHGAP30,
ARHGAP31, ARHGAP32, ARHGAP33, ARHGAP35, ARHGAP36, ARHGAP39, ARHGAP4, ARHGAP44, ARHGAP45, ARHGAP5, ARHGAP6, ARHGAP8, ARHGAP9, ARHGDIA, ARHGDIB, ARHGDIG, ARHGEF1, ARHGEF10, ARHGEF11, ARHGEF12, ARHGEF16, ARHGEF17, ARHGEF18, ARHGEF2, ARHGEF25,
ARHGEF28, ARHGEF3, ARHGEF6, ARHGEF7, ARHGEF9, ARID3A, ARIH1, ARL1, ARL14, ARL2, ARL2BP, ARL3, ARL6, ARL6IP1, ARL6IP5, ARL8A, ARL8B, ARMC1, ARMC10, ARMCX3, ARMS2, ARPC1A, ARPC2, ARPC3, ARPC5,
ARRB1, ARRB2, ARRDC1, ARRDC2, ARRDC3, ARRDC4, ARSA, ARSB, ARSD, ARSF, ARSG, ARSH, ARSI, ARSJ, ARSK, ARSL, ART1, ARV1, AS3MT, ASAH1, ASAH2, ASAP1, ASAP2, ASB9, ASCC3,
ASH1L, ASL, ASMT, ASNS, ASPH, ASPNAT, ASPSCR1, ASS1, ASTL, ASTN1, ASTN2, ASZ1, ATAD1, ATAD3A, ATAD3B, ATAT1, ATCAY, ATF2, ATF6, ATF6B, ATG101, ATG12, ATG13, ATG14, ATG16L1,
ATG16L2, ATG2A, ATG2B, ATG3, ATG4A, ATG4B, ATG4C, ATG4D, ATG5, ATG7, ATG9A, ATG9B, ATIC, ATL1, ATL2, ATL3, ATM, ATN1, ATOX1, ATP10A, ATP10B, ATP10D, ATP11A, ATP11B, ATP11C,
ATP13A1, ATP13A2, ATP13A4, ATP1A1, ATP1A2, ATP1A3, ATP1B3, ATP2A1, ATP2A2, ATP2A3, ATP2B2, ATP2B3, ATP2B4, ATP2C1, ATP2C2, ATP5F1A, ATP5F1B, ATP5F1C, ATP5F1D, ATP5F1E, ATP5IF1, ATP5MC1, ATP5MC2, ATP5MC3, ATP5ME,
ATP5MF, ATP5MG, ATP5MGL, ATP5MJ, ATP5MK, ATP5PB, ATP5PD, ATP5PF, ATP5PO, ATP6AP1, ATP6V0A1, ATP6V0A2, ATP6V0A4, ATP6V0B, ATP6V0C, ATP6V0D1, ATP6V0D2, ATP6V0E1, ATP6V0E2, ATP6V1A, ATP6V1B1, ATP6V1B2, ATP6V1C1, ATP6V1C2, ATP6V1D,
ATP6V1E1, ATP6V1E2, ATP6V1F, ATP6V1G1, ATP6V1G2, ATP6V1G3, ATP6V1H, ATP7A, ATP7B, ATP8A1, ATP8A2, ATP8B1, ATP8B2, ATP8B3, ATP8B4, ATP9A, ATP9B, ATPAF1, ATPAF2, ATR, ATRAID, ATXN10, ATXN2, ATXN2L, ATXN3,
ATXN3L, AUH, AUP1, AURKA, AURKAIP1, AURKB, AVL9, AVP, AVPR1A, AVPR1B, AVPR2, AWAT1, AWAT2, AXIN1, AXIN2, AZIN1, AZIN2, AZU1, B2M, B3GALNT1, B3GALNT2, B3GALT1, B3GALT2, B3GALT4, B3GALT5,
B3GALT6, B3GAT1, B3GAT2, B3GAT3, B3GLCT, B3GNT1, B3GNT2, B3GNT3, B3GNT4, B3GNT5, B3GNT6, B3GNT7, B3GNT8, B3GNT9, B4GALNT1, B4GALNT2, B4GALNT3, B4GALNT4, B4GALT1, B4GALT2, B4GALT3, B4GALT4, B4GALT5, B4GALT6, B4GALT7,
B9D1, B9D2, BAAT, BACE1, BACE2, BACH1, BAD, BAG3, BAG4, BAG5, BAG6, BAIAP2, BAIAP2L1, BAIAP2L2, BAK1, BANF1, BAX, BBC3, BBIP1, BBOX1, BBS1, BBS2, BBS4, BBS5, BBS7,
BBS9, BCAN, BCAP29, BCAP31, BCAR1, BCAS3, BCAT1, BCAT2, BCHE, BCKDHA, BCKDHB, BCKDK, BCL10, BCL2, BCL2A1, BCL2L1, BCL2L10, BCL2L11, BCL2L13, BCL2L14, BCL2L15, BCL2L2, BCL3, BCL9, BCLAF3,
BCO1, BCO2, BCR, BCS1L, BDH1, BDH2, BDKRB1, BDKRB2, BDNF, BECN1, BEND5, BEST1, BET1, BET1L, BEX3, BFAR, BFSP1, BGLAP, BGN, BHLHE40, BHMT, BHMT2, BICD1, BICD2, BID,
BIK, BIN1, BIN2, BIRC2, BIRC3, BIRC5, BIRC6, BIRC7, BIRC8, BLID, BLMH, BLNK, BLOC1S1, BLOC1S2, BLOC1S3, BLOC1S4, BLOC1S5, BLOC1S6, BLVRA, BLVRB, BLZF1, BMAL1, BMF, BMP1, BMP10,
BMX, BNIP1, BNIP2, BNIP3, BNIP3L, BNIPL, BOK, BOLA1, BORA, BPHL, BPNT1, BPNT2, BRAF, BRCA1, BRCA2, BRD8, BRI3BP, BRINP3, BRK1, BRPF3, BRSK1, BRSK2, BSCL2, BSG, BSN,
BSPRY, BST2, BTBD1, BTBD2, BTBD3, BTBD6, BTD, BTK, BTN3A3, BTRC, BUB1, BUB1B, BUB3, C11orf24, C14orf119, C15orf62, C16orf89, C19orf12, C1GALT1, C1GALT1C1, C1orf210, C1QBP, C2CD2, C2CD3, C2CD5,
C3orf52, C5AR1, C5orf63, C6orf136, C6orf89, C9orf72, CA1, CA13, CA2, CA3, CA4, CA5A, CA5B, CA7, CAB39, CAB39L, CABLES1, CABP1, CABP2, CABP4, CABP5, CABP7, CABS1, CACFD1, CACNA1C,
CACNA1D, CACNA1S, CACNA2D1, CACNB1, CACNB3, CACNB4, CACNG2, CACNG3, CACNG4, CACNG8, CACYBP, CAD, CADM1, CADPS, CADPS2, CALB1, CALCOCO2, CALCRL, CALD1, CALHM1, CALN1, CALR, CALR3, CALU, CALY,
CAMK1G, CAMK2A, CAMK2B, CAMK2D, CAMK2G, CAMK2N2, CAMK4, CAMKK1, CAMKMT, CAMKV, CAMLG, CAMP, CANT1, CANX, CAP1, CAPG, CAPN1, CAPN10, CAPN11, CAPN2, CAPN3, CAPN6, CAPN8, CAPNS1, CAPRIN1,
CAPRIN2, CAPZA1, CAPZA2, CAPZA3, CAPZB, CARD10, CARD11, CARD19, CARHSP1, CARM1, CARMIL1, CARS1, CARS2, CARTPT, CASC3, CASK, CASP1, CASP10, CASP12, CASP2, CASP3, CASP4, CASP6, CASP7, CASP8,
CASP8AP2, CASP9, CASQ1, CASQ2, CAST, CAT, CATSPER3, CATSPER4, CAV1, CAV2, CAV3, CAVIN1, CAVIN2, CAVIN4, CBFA2T3, CBL, CBLB, CBLIF, CBLN3, CBR1, CBR3, CBR4, CBY1, CBY2, CC2D2A,
CCAR1, CCAR2, CCDC110, CCDC136, CCDC154, CCDC22, CCDC3, CCDC39, CCDC47, CCDC51, CCDC78, CCDC88A, CCDC90B, CCDC91, CCDC92, CCDC93, CCHCR1, CCIN, CCL2, CCL3, CCN2, CCNA1, CCNB1, CCNB2, CCND1,
CCND2, CCNE1, CCNE2, CCNF, CCNG1, CCNY, CCP110, CCR2, CCR5, CCS, CCSAP, CCT2, CCT3, CCT4, CCT5, CCT6A, CCT6B, CCT7, CCT8, CD14, CD151, CD163, CD164, CD1A, CD1B,
CD1C, CD1D, CD1E, CD207, CD28, CD300LG, CD302, CD320, CD34, CD36, CD4, CD44, CD46, CD63, CD68, CD74, CD79A, CD79B, CD8B, CD9, CD93, CDA, CDC16, CDC20, CDC23,
CDC25A, CDC25B, CDC25C, CDC26, CDC27, CDC37, CDC42, CDC42EP1, CDC50A, CDC6, CDCA3, CDCA5, CDCA8, CDH1, CDIPT, CDK1, CDK13, CDK14, CDK16, CDK2, CDK2AP1, CDK4, CDK5, CDK5R1, CDK5RAP2,
CDK6, CDK7, CDKAL1, CDKL5, CDKN1A, CDKN1B, CDKN2A, CDKN2B, CDKN2C, CDKN2D, CDKN3, CDO1, CDS1, CDS2, CDT1, CELA2A, CEMIP, CENPA, CENPC, CENPE, CENPF, CENPH, CENPI, CENPK, CENPL,
CENPM, CENPN, CENPO, CENPP, CENPQ, CENPT, CENPU, CEP104, CEP128, CEP131, CEP135, CEP152, CEP162, CEP164, CEP170, CEP19, CEP20, CEP250, CEP290, CEP295, CEP41, CEP43, CEP55, CEP57, CEP63,
CEP70, CEP72, CEP76, CEP78, CEP83, CEP85, CEP89, CEP97, CEPT1, CERCAM, CERK, CERKL, CERS1, CERS2, CERS3, CERS4, CERS5, CERS6, CERT1, CES1, CES2, CES3, CETN1, CETN2, CETN3,
CFAP20, CFAP221, CFAP263, CFAP298, CFAP46, CFAP74, CFAP91, CFD, CFL1, CFL2, CFLAR, CFP, CFTR, CGAS, CH25H, CHAC1, CHAF1B, CHAT, CHCHD1, CHCHD10, CHCHD2, CHCHD3, CHCHD4, CHCHD5, CHCHD6,
CHCHD7, CHDH, CHEK1, CHEK2, CHERP, CHGA, CHGB, CHI3L1, CHIC1, CHIC2, CHID1, CHIT1, CHKA, CHKB, CHM, CHML, CHMP1A, CHMP1B, CHMP2A, CHMP2B, CHMP4A, CHMP4B, CHMP4C, CHMP5, CHMP6,
CHMP7, CHN1, CHN2, CHODL, CHP1, CHPF, CHPF2, CHPT1, CHST1, CHST10, CHST11, CHST12, CHST13, CHST14, CHST15, CHST2, CHST3, CHST4, CHST5, CHST6, CHST7, CHST8, CHST9, CHSY1, CHSY3,
CHUK, CHURC1-FNTB, CIAO1, CIAO2B, CIAO3, CIAPIN1, CIB1, CIDEA, CIDEB, CIDEC, CILK1, CIMAP1A, CIMAP1D, CIMAP3, CIRBP, CISD1, CISD2, CISD3, CISH, CIT, CITED1, CKAP2, CKAP4, CKAP5, CKB,
CKM, CKMT2, CLASP1, CLASP2, CLC, CLCA1, CLCC1, CLCN3, CLCN4, CLCN5, CLCN6, CLCN7, CLDN14, CLDN8, CLEC16A, CLEC2D, CLGN, CLIC1, CLIC4, CLIC5, CLINT1, CLIP1, CLIP2, CLIP3, CLK3,
CLMP, CLN3, CLN5, CLN6, CLN8, CLNS1A, CLOCK, CLPB, CLPP, CLPX, CLSTN1, CLSTN2, CLSTN3, CLTA, CLTB, CLTC, CLTCL1, CLU, CLVS1, CLVS2, CLYBL, CMBL, CMC1, CMC2, CMC4,
CMPK1, CMPK2, CMYA5, CNBD2, CNBP, CNDP2, CNGA2, CNGA4, CNGB1, CNIH1, CNIH2, CNIH4, CNKSR1, CNKSR2, CNOT1, CNOT10, CNOT11, CNOT12, CNOT2, CNOT3, CNOT4, CNOT6, CNOT6L, CNOT7, CNOT8,
CNOT9, CNP, CNPY2, CNPY3, CNST, CNTLN, CNTNAP2, CNTRL, CNTROB, COA1, COA3, COA4, COA5, COA6, COA7, COA8, COASY, COBL, COG1, COG2, COG3, COG4, COG5, COG6, COG7,
COG8, COL10A1, COL11A1, COL11A2, COL12A1, COL13A1, COL14A1, COL15A1, COL16A1, COL17A1, COL18A1, COL19A1, COL1A1, COL1A2, COL20A1, COL21A1, COL22A1, COL23A1, COL24A1, COL25A1, COL26A1, COL27A1, COL28A1, COL2A1, COL3A1,
COL4A1, COL4A2, COL4A3, COL4A4, COL4A5, COL4A6, COL5A1, COL5A2, COL5A3, COL6A1, COL6A2, COL6A3, COL7A1, COL8A1, COL8A2, COL9A1, COL9A2, COL9A3, COLEC12, COLGALT1, COLGALT2, COMMD1, COMMD7, COMMD9, COMT,
COMTD1, COP1, COPA, COPB1, COPB2, COPE, COPG1, COPG2, COPS4, COPS5, COPS8, COPZ1, COPZ2, COQ10A, COQ10B, COQ2, COQ3, COQ4, COQ5, COQ6, COQ7, COQ8A, COQ8B, COQ9, CORO1A,
COX10, COX11, COX14, COX15, COX16, COX17, COX18, COX19, COX20, COX4I1, COX4I2, COX5A, COX5B, COX6A1, COX6A2, COX6B1, COX6B2, COX6C, COX7A1, COX7A2, COX7A2L, COX7B, COX7B2, COX7C, COX8A,
COX8C, COXFA4, COXFA4L3, CP, CPA3, CPAP, CPE, CPEB1, CPEB4, CPED1, CPLX1, CPLX2, CPLX3, CPNE3, CPOX, CPQ, CPS1, CPT1A, CPT1B, CPT1C, CPT2, CPTP, CRABP1, CRABP2, CRACR2A,
CRAT, CRCP, CREB3, CREB3L1, CREB3L2, CREB3L3, CREB3L4, CREG2, CRELD2, CRHBP, CRHR1, CRHR2, CRIP2, CRIPAK, CRIPTO, CRISP3, CRISPLD2, CRK, CRKL, CRLS1, CRMP1, CROCC, CROT, CRTAP, CRY1,
CRYAB, CRYL1, CRYM, CRYZ, CRYZL1, CS, CSDE1, CSF1, CSGALNACT1, CSGALNACT2, CSK, CSKMT, CSNK1A1, CSNK1D, CSNK1G2, CSNK2A1, CSNK2A2, CSNK2B, CSPG4, CSPG5, CSRP3, CTBP1, CTBS, CTDNEP1, CTH,
CTIF, CTLA4, CTNNA1, CTNNA2, CTNNAL1, CTNNB1, CTNNBIP1, CTNND1, CTNS, CTPS1, CTPS2, CTSA, CTSB, CTSC, CTSD, CTSE, CTSF, CTSG, CTSH, CTSK, CTSL, CTSO, CTSS, CTSV, CTSZ,
CTTN, CTTNBP2, CTU1, CTU2, CUBN, CUL1, CUL2, CUL3, CUL5, CUL7, CUX1, CUZD1, CWC22, CX3CR1, CXADR, CXCL14, CXCR2, CXCR4, CYB561A3, CYB5A, CYB5B, CYB5R1, CYB5R2, CYB5R3, CYB5R4,
CYBA, CYBB, CYC1, CYCS, CYFIP1, CYFIP2, CYLC1, CYLC2, CYLD, CYP11A1, CYP11B1, CYP11B2, CYP17A1, CYP19A1, CYP1A1, CYP1A2, CYP1B1, CYP21A2, CYP24A1, CYP26A1, CYP26B1, CYP26C1, CYP27A1, CYP27B1, CYP2A13,
CYP2A6, CYP2A7, CYP2B6, CYP2C18, CYP2C19, CYP2C8, CYP2C9, CYP2D6, CYP2E1, CYP2F1, CYP2J2, CYP2R1, CYP2S1, CYP2U1, CYP2W1, CYP39A1, CYP3A4, CYP3A43, CYP3A5, CYP3A7, CYP46A1, CYP4A11, CYP4A22, CYP4B1, CYP4F11,
CYP4F12, CYP4F2, CYP4F22, CYP4F3, CYP4F8, CYP4V2, CYP4X1, CYP4Z1, CYP51A1, CYP7A1, CYP7B1, CYP8B1, CYS1, CYTH1, CYTH2, CYTH3, CYTH4, CYTIP, D2HGDH, DAAM1, DAB1, DAB2, DAB2IP, DACT1, DACT2,
DAD1, DAG1, DAGLB, DAO, DAOA, DAP3, DAPK2, DAPP1, DARS1, DARS2, DAXX, DBH, DBI, DBN1, DBNL, DBT, DCAF5, DCAKD, DCC, DCK, DCN, DCP1A, DCP1B, DCP2, DCPS,
DCSTAMP, DCT, DCTD, DCTN1, DCTN2, DCTN3, DCTN4, DCTN5, DCTN6, DCTPP1, DCUN1D3, DCX, DCXR, DDAH1, DDAH2, DDC, DDHD2, DDI2, DDIT3, DDIT4, DDN, DDO, DDOST, DDRGK1, DDX1,
DDX20, DDX23, DDX25, DDX28, DDX31, DDX3X, DDX4, DDX41, DDX6, DECR1, DECR2, DEFA3, DEFA4, DEFA5, DEFA6, DEFB1, DEGS1, DEGS2, DEK, DELE1, DENND1A, DENND1B, DENND1C, DENND4B, DENND4C,
DENND5A, DENND6A, DENND6B, DEPDC1B, DEPDC5, DEPDC7, DEPP1, DERL1, DERL2, DERL3, DES, DFFA, DFFB, DGAT1, DGAT2, DGAT2L6, DGKA, DGKH, DGKI, DGKQ, DGLUCY, DGUOK, DHCR24, DHCR7, DHDDS,
DHFR, DHFR2, DHODH, DHPS, DHRS1, DHRS2, DHRS3, DHRS4, DHRS7B, DHRS7C, DHRS9, DHTKD1, DHX29, DHX30, DHX32, DHX36, DHX57, DHX9, DIABLO, DIAPH2, DIAPH3, DICER1, DIO1, DIO3, DIPK1A,
DIPK1B, DIPK1C, DIPK2A, DIS3, DIS3L, DIS3L2, DISC1, DISP3, DIXDC1, DKK1, DLAT, DLC1, DLD, DLG1, DLG4, DLGAP2, DLL1, DLST, DMAC2L, DMBT1, DMD, DMGDH, DMPK, DMTN, DMXL2,
DNA2, DNAAF1, DNAAF19, DNAH1, DNAH2, DNAH3, DNAH5, DNAH6, DNAH7, DNAH8, DNAH9, DNAI2, DNAJA1, DNAJA2, DNAJA3, DNAJA4, DNAJB1, DNAJB11, DNAJB14, DNAJB2, DNAJB4, DNAJB5, DNAJB6, DNAJB8, DNAJB9,
DNAJC1, DNAJC10, DNAJC11, DNAJC13, DNAJC14, DNAJC15, DNAJC19, DNAJC2, DNAJC21, DNAJC27, DNAJC3, DNAJC30, DNAJC4, DNAJC5, DNAJC6, DNALI1, DNASE1L1, DNASE2, DNASE2B, DNER, DNLZ, DNM1, DNM1L, DNM2, DNM3,
DNMBP, DNMT3L, DOC2A, DOC2B, DOCK1, DOCK11, DOCK2, DOCK4, DOCK6, DOCK8, DOCK9, DOHH, DOK1, DOK2, DOLK, DOLPP1, DOP1B, DPAGT1, DPH1, DPH2, DPH3, DPH5, DPH6, DPH7, DPM1,
DPM2, DPM3, DPP4, DPP7, DPP9, DPY30, DPYD, DPYS, DPYSL2, DPYSL3, DPYSL4, DPYSL5, DRAM1, DRAM2, DRC1, DRC4, DRD1, DRD2, DRD3, DRD4, DRG2, DSC2, DSE, DSEL, DSG1,
DSG3, DSN1, DSP, DST, DSTN, DTNBP1, DTX1, DTX4, DTYMK, DUOXA1, DUOXA2, DUS2, DUSP10, DUSP16, DUSP21, DUSP23, DUSP26, DUSP3, DUSP6, DUSP7, DUT, DVL1, DVL2, DVL3, DYM,
DYNAP, DYNC1H1, DYNC1I1, DYNC1I2, DYNC1LI1, DYNC1LI2, DYNC2H1, DYNC2I2, DYNC2LI1, DYNLL1, DYNLL2, DYNLRB1, DYNLRB2, DYNLT1, DYNLT3, DYNLT4, DYSF, DZIP1, DZIP1L, E2F3, EAPP, EARS2, EBAG9, EBP, EBPL,
ECE1, ECE2, ECH1, ECHDC1, ECHDC2, ECHDC3, ECHS1, ECI1, ECI2, ECPAS, ECRG4, ECSIT, ECT2, EDA, EDC3, EDC4, EDEM1, EDEM2, EDEM3, EDN1, EEA1, EEF1A1, EEF1A2, EEF1B2, EEF1D,
EEF1E1, EEF1G, EEF2, EEFSEC, EFHC1, EFHD1, EGF, EGFR, EGLN1, EGLN2, EGLN3, EHD1, EHD2, EHD3, EHD4, EHF, EHHADH, EI24, EIF1AX, EIF2A, EIF2AK2, EIF2AK3, EIF2AK4, EIF2B1, EIF2B2,
EIF2B3, EIF2B4, EIF2B5, EIF2D, EIF2S1, EIF2S2, EIF2S3, EIF3A, EIF3B, EIF3C, EIF3CL, EIF3D, EIF3E, EIF3F, EIF3G, EIF3H, EIF3I, EIF3J, EIF3K, EIF3L, EIF3M, EIF4A1, EIF4A2, EIF4A3, EIF4B,
EIF4E, EIF4E2, EIF4E3, EIF4EBP1, EIF4EBP3, EIF4ENIF1, EIF4G1, EIF4G2, EIF4G3, EIF4H, EIF5, EIF5A, EIF5A2, EIF5AL1, EIF5B, ELAC1, ELAC2, ELANE, ELAPOR1, ELAVL1, ELK1, ELK3, ELMO1, ELMO2, ELOB,
ELOC, ELOVL1, ELOVL2, ELOVL3, ELOVL4, ELOVL5, ELOVL6, ELOVL7, EMC1, EMC10, EMC2, EMC3, EMC4, EMC6, EMC7, EMC8, EMC9, EMD, EMID1, EML1, EMP2, ENAH, ENDOG, ENGASE, ENKD1,
ENO1, ENO2, ENO3, ENOPH1, ENOSF1, ENOX2, ENPEP, ENPP1, ENPP3, ENPP7, ENTPD2, ENTPD4, ENTPD5, ENTPD6, ENTPD7, ENTR1, EOGT, EPAS1, EPB41, EPB41L1, EPB41L2, EPB42, EPDR1, EPHA3, EPHA4,
EPHA5, EPHA8, EPHB1, EPHB2, EPHB3, EPHB4, EPHB6, EPHX1, EPHX2, EPM2AIP1, EPN2, EPN3, EPRS1, EPS15, EPS8, EQTN, ERAL1, ERAP1, ERAP2, ERBB2, ERBB4, ERC1, ERCC6L, ERCC6L2, ERF,
ERG28, ERGIC1, ERGIC2, ERGIC3, ERLEC1, ERLIN1, ERLIN2, ERMAP, ERMARD, ERMN, ERMP1, ERN1, ERN2, ERO1A, ERO1B, ERP27, ERP29, ERP44, ESCO2, ESD, ESPL1, ESR1, ESR2, ESYT1, ESYT2,
ESYT3, ETF1, ETFA, ETFB, ETFBKMT, ETFDH, ETFRF1, ETHE1, ETNK1, ETNK2, ETNPPL, EVA1A, EVI5, EVL, EXO5, EXOC1, EXOC2, EXOC3, EXOC3L1, EXOC3L2, EXOC3L4, EXOC4, EXOC5, EXOC6, EXOC6B,
EXOC7, EXOC8, EXOG, EXOSC1, EXOSC2, EXOSC3, EXOSC4, EXOSC5, EXOSC6, EXOSC7, EXOSC8, EXOSC9, EXT1, EXT2, EXTL1, EXTL2, EXTL3, EYA2, EZR, F10, F11R, F13A1, F2, F2R, F2RL1,
F5, F7, F8, F9, FA2H, FABP1, FABP3, FABP5, FABP6, FABP9, FADD, FADS1, FADS2, FADS3, FAF1, FAF2, FAH, FAHD1, FAM110B, FAM110C, FAM13A, FAM13B, FAM162A, FAM168B, FAM20A,
FAM20B, FAM20C, FAM32A, FAM3C, FANCC, FANCD2, FANCG, FAR1, FAR2, FARP1, FARP2, FARS2, FARSA, FARSB, FAS, FASLG, FASN, FASTK, FASTKD1, FASTKD2, FASTKD3, FASTKD4, FASTKD5, FAT1, FATE1,
FBF1, FBLIM1, FBP1, FBP2, FBXL14, FBXL21P, FBXL22, FBXL3, FBXL4, FBXL5, FBXO2, FBXO22, FBXO32, FBXO5, FBXO7, FBXO8, FBXW11, FBXW7, FBXW8, FCGR1A, FCGR1BP, FCHO1, FCHO2, FCRLB, FDFT1,
FDPS, FDX1, FDX2, FDXR, FECH, FEN1, FER, FERMT1, FERMT2, FES, FEZ1, FFAR4, FGA, FGB, FGD1, FGD2, FGD3, FGD4, FGD5, FGD6, FGF1, FGF22, FGF3, FGF4, FGF7,
FGFR1, FGFR1OP2, FGFR2, FGFR3, FGFR4, FGFRL1, FGG, FGR, FH, FHIP1B, FHIT, FHL1, FHL2, FHL3, FHOD3, FIBIN, FIBP, FIG4, FIS1, FITM1, FITM2, FKBP10, FKBP11, FKBP14, FKBP15,
FKBP1A, FKBP1B, FKBP2, FKBP3, FKBP4, FKBP5, FKBP6, FKBP7, FKBP8, FKBP9, FKBPL, FKRP, FKTN, FLACC1, FLAD1, FLG, FLNA, FLNB, FLNC, FLOT1, FLOT2, FLT1, FLT3, FLVCR1, FMN2,
FMNL1, FMO1, FMO2, FMO3, FMO4, FMO5, FMOD, FMR1, FN1, FNBP1, FNBP1L, FNDC1, FNDC3A, FNDC4, FNDC5, FNTA, FOLR1, FOS, FOSL1, FOXO1, FOXO3, FOXO4, FOXRED1, FOXRED2, FPGS,
FPR1, FRAT1, FRAT2, FRG1, FRMPD1, FRS2, FSCN1, FSTL3, FTCD, FTH1, FTL, FTMT, FUCA1, FUCA2, FUNDC1, FUNDC2, FURIN, FUT1, FUT2, FUT3, FUT4, FUT5, FUT6, FUT7, FUT8

Link: http://amigo.geneontology.org/amigo/term/GO:0044444
